Organism: Homo sapiens
Source: ChEA3 tissue library, upper GI
Content: genes co-expressed with the factor in samples of this tissue

Co-expressed genes (300):
BCAS2P2, RPS24P17, SERTM1, EIF4A1P9, RPL6P8, RP11-54D18.4, ABCG4, RPS2P55, RP11-889L3.4, NARS2, EXOC1, GJC3, RP3-468K18.5, TMEM121, MS4A14, NPY1R, CGA, PMS2P10, MLST8, ZNF112, AC006011.4, RPL18AP16, GAGE10, PDXP, AGBL3,
FRG2, PPY, C1orf146, KRT8P12, USPL1, SPESP1, DENND10, RP11-307I14.2, DIPK2A, GABPA, AMN1, TCEAL5, MRO, RPL23AP3, RPL21P127, SCML1, CARINH, PHF7, CAMK2D, RPS4XP7, KRABD3, RP11-17M15.2, SMCO4, PLIN2, RPS23P1,
LEAP2, NELFE, MRPL23, NPM1P25, PRAF2, ZNF644, SLC4A1APP1, TIMM10, PGM3, PABPC1L, PDE1A, LSM14A, TRPC3, PPP2R5C, RP11-490K7.4, GBE1, GPR158, YEATS4, ELF2, ORMDL1, RPS18P13, SEC23IP, TAS2R64P, PKNOX1, DUTP8,
H2BC27P, SNRPCP8, RP11-317G22.2, RP11-200A13.2, ZNF492, NMD3P1, PSMA2P3, TLE1P1, UBL7, ZNF625-ZNF20, CTD-3035D6.1, RP11-454H13.1, MRPS17P1, NAXE, TMEM25, RP11-7G12.1, ANO10, EXOSC1, UBN1, PGAP3, CHKB-CPT1B, MLH1, RPL23AP52, EVL, SLC35F2,
CCDC106, IMP3, RP11-463O9.1, ESYT3, RPL35AP35, FLAD1, AGMO, TDRD1, INHBE, ANKRD30BP2, EMID1, HERPUD2, PINLYP, BAAT, RP11-848P1.9, TFB2M, FBXO24, SCUBE3, OXSM, STEAP1B, TEFM, RP11-220I1.4, ZNF595, EIF2S3B, ANGPTL1,
RPS18P12, RP11-365H23.1, IFNW1, SPMIP4, AP000721.4, B4GAT1, TBCAP2, TAS2R10, GINS4, CTD-2515H24.1, RP1-99E18.2, PBLD, RP11-47F1.1, RP11-70F11.2, PSMC3, RP11-25I15.1, DZIP3, RP11-6C10.1, NINJ1, RP4-640E24.1, THUMPD2, GAB2, MKRN9P, MINDY1, AC097523.1,
HNRNPA1P55, AC006445.6, SMTNL2, LSM5, OSGEPL1, CNNM1, LZTS1, PNLIPRP2, FOXG1, SIM1, CSPG4P12, HPF1, C1orf21, MRTO4, ANKRD17, NUP58, ZNF670, CEP104, MTMR7, MECR, TLE2, PCDHB18P, RGL2, MINDY3, RP11-1134I14.2,
ACER1, CTD-2158P22.4, MEIS1, SMIM10, PDCD2, SNUPN, PELI2, ANKRD23, TCEAL4, RPS10P20, MIS12, HSPB1P1, TAS2R18P, RARS2, B3GNT4, POGZ, ELOBP1, RMND1, NDUFA1, ZNF500, CTPS2, RNF170, CCDC25, ARL13B, NDUFA8,
C10orf55, DRC8, PEX1, RPL36AP51, RPS4XP23, ZMYM6, DECR2, INTS13, CZIB, GPAA1, RP11-449H3.3, CDH10, CEACAM21, ECPAS, KANSL3, RTL10, CRYBB3, MSL1, CDK19, RP11-214N15.5, SNRPEP5, RPL22P22, ZSCAN18, PSRC1, CTD-3193K9.1,
TMEM258, CRBN, SPDYE12, CBLL1, TMEM89, HMGB3, AJAP1, RP11-175B9.3, CENPT, ITGB8, ATP6V0D2, HYAL4, LAMTOR1, FAM153A, LDLRAD3, RP11-90D4.4, ZNF25, RP11-241F15.10, RPL13AP2, AC244489.1, FRA10AC1, C9orf85, ZNF91, TNNT3, AC009950.1,
CFAP144P1, MTND1P9, RP11-624J6.2, PYROXD2, BARD1, RP11-404O13.4, NPIPA8, TUBB1, SCML2, JKAMP, SHARPIN, RPS20P24, CTC-512J12.7, PPIAL4A, MISO1, MOG, FNIP1, OSBPL8, AC012671.2, RP11-849F2.7, PTGR2, SLC16A14, SOX21, FKBPL, ELF5,
RP11-420H19.3, RP11-12M9.4, SLC37A4, AASDHPPT, DENND4C, RP11-404P21.8, GOLGA8B, ZNF516, IGFL2, IKZF4, ZNF354C, PNO1, POTEB3, RP11-548N1.1, CATSPER2P1, MRE11, TXNDC16, RP11-501C14.9, TCEANC2, NUDC, C9orf153, SLC71A3P, REV1, MTND3P22, REPS1

Transcription factor: ZNF616 (zinc finger protein 616)
